Organism: Rattus norvegicus
Source: Alliance of Genome Resources disease annotations
Evidence codes: IEA electronic annotation

Associated genes (1):
- Lbr (lamin B receptor): implicated via orthology, IEA based on LBR (Hsa)

Disease: Greenberg dysplasia
An inherited metabolic disorder characterized by a defect in cholesterol biosynthesis resulting in fetal hydrops, severe shortening of all long bones with a moth-eaten radiographic appearance, platyspondyly, disorganization of chondroosseous calcification, and ectopic ossification centers that has material basis in homozygous or compound heterozygous mutation in LBR on chromosome 1q42.12.
Identifier: DOID:0111588
Synonyms: autosomal recessive lethal chondrodystrophy with congenital hydrops; GRBGD; Greenberg Skeletal Dysplasia; HEM Dysplasia; HEM skeletal dysplasia; hydropic chondrodystrophy and prenatally lethal type
Parent terms: is a autosomal recessive disease; is a calcinosis; is a osteochondrodysplasia; is a inherited metabolic disorder; is a Hydrops Fetalis
